Organism: Mus musculus
Source: miEAA, GO Annotations indirect mature

microRNAs (118):
mmu-miR-103-3p, mmu-miR-1192, mmu-miR-1195, mmu-miR-1264-3p, mmu-miR-129-1-3p, mmu-miR-129-2-3p, mmu-miR-129-5p, mmu-miR-1306-5p, mmu-miR-136-5p, mmu-miR-139-5p, mmu-miR-149-5p, mmu-miR-150-5p, mmu-miR-155-5p, mmu-miR-15a-5p, mmu-miR-17-5p, mmu-miR-181a-5p, mmu-miR-1839-3p, mmu-miR-188-5p, mmu-miR-1896, mmu-miR-190a-5p, mmu-miR-192-5p, mmu-miR-1938, mmu-miR-1954, mmu-miR-1971, mmu-miR-1981-5p,
mmu-miR-19b-3p, mmu-miR-200a-3p, mmu-miR-200b-3p, mmu-miR-203-3p, mmu-miR-208a-5p, mmu-miR-2136, mmu-miR-215-5p, mmu-miR-21a-3p, mmu-miR-24-3p, mmu-miR-26a-5p, mmu-miR-297a-5p, mmu-miR-298-5p, mmu-miR-29a-3p, mmu-miR-29b-3p, mmu-miR-29c-3p, mmu-miR-301b-3p, mmu-miR-3062-5p, mmu-miR-3064-3p, mmu-miR-3064-5p, mmu-miR-3071-5p, mmu-miR-3074-1-3p, mmu-miR-3082-5p, mmu-miR-3083-5p, mmu-miR-3084-3p, mmu-miR-3085-3p,
mmu-miR-3089-5p, mmu-miR-3094-5p, mmu-miR-3095-5p, mmu-miR-30e-5p, mmu-miR-3110-5p, mmu-miR-324-3p, mmu-miR-329-3p, mmu-miR-335-5p, mmu-miR-340-5p, mmu-miR-342-3p, mmu-miR-344d-3p, mmu-miR-344e-3p, mmu-miR-345-3p, mmu-miR-3470b, mmu-miR-3473b, mmu-miR-3474, mmu-miR-34a-5p, mmu-miR-34b-5p, mmu-miR-34c-5p, mmu-miR-362-3p, mmu-miR-362-5p, mmu-miR-370-3p, mmu-miR-377-3p, mmu-miR-381-3p, mmu-miR-3971,
mmu-miR-410-3p, mmu-miR-425-5p, mmu-miR-449a-5p, mmu-miR-449b, mmu-miR-449c-5p, mmu-miR-466a-3p, mmu-miR-466d-3p, mmu-miR-466d-5p, mmu-miR-466f-3p, mmu-miR-466i-3p, mmu-miR-466i-5p, mmu-miR-466k, mmu-miR-466l-3p, mmu-miR-466l-5p, mmu-miR-466m-3p, mmu-miR-466o-3p, mmu-miR-467f, mmu-miR-495-3p, mmu-miR-509-5p, mmu-miR-5107-5p, mmu-miR-5125, mmu-miR-5127, mmu-miR-5135, mmu-miR-539-3p, mmu-miR-541-5p,
mmu-miR-582-5p, mmu-miR-665-3p, mmu-miR-666-3p, mmu-miR-669f-3p, mmu-miR-704, mmu-miR-706, mmu-miR-709, mmu-miR-743a-3p, mmu-miR-743b-3p, mmu-miR-7a-1-3p, mmu-miR-7a-2-3p, mmu-miR-7b-5p, mmu-miR-804, mmu-miR-873a-5p, mmu-miR-883a-3p, mmu-miR-883b-3p, mmu-miR-9-5p, mmu-miR-99b-5p

microRNA set: phosphoprotein binding (GO:0051219)
